NONHSAG020430
Homo sapiens, miEAA, NPInter mature

microRNAs (4):
- hsa-miR-134-5p
- hsa-miR-142-3p
- hsa-miR-3118
- hsa-miR-520f-3p
